Transcription factor: let-607 (CREB-H transcription factor homolog let-607)
Species: Caenorhabditis elegans
Database: TFLink, small- and large-scale evidence

Targets (254):
rpl-10a, nhl-2, eef-2, pdi-3, sly-1, set-16, egl-30, rpl-24, srr-10, ddp-1, pmp-2, mog-4, spcs-2, apb-1, pdi-6, lec-6, rpb-8, rps-18, vha-12, erp-44.1, cel-1, klp-18, sucl-1, rps-19, bag-1,
fld-1, pdhk-2, glit-1, usp-14, ifc-2, rib-2, rpl-7A, sec-61.A, nxt-1, dcs-1, cox-6B, rpl-15, uba-5, cct-8, ccf-1, eef-1B.2, gpap-1, mcrs-1, trap-1, pph-4.1, fust-1, manf-1, eif-3.C, dpy-11, lin-54,
immp-1, clec-150, symk-1, tbb-1, xbp-1, calu-1, akap-17A, epc-1, ntl-11, sec-61.G, mtcu-2, cyn-4, knl-3, rsl-24D1, eas-1, atp-3, dct-11, hat-1, larp-1, rfc-4, vnut-1, copa-1, atad-3, supr-1, enpl-1,
wrm-1, pqn-63, cars-1, ile-1, mans-3, trap-4, simr-1, eef-1A.1, ceh-99, ivd-1, ppm-1.A, ttc-7, rab-1, npp-8, cox-5B, nrde-2, dhhc-10, egl-4, let-630, gst-43, srpa-68, smd-1, npp-14, tre-1, cdkr-3,
hrpk-1, lin-22, nhr-64, dnj-14, epn-1, cnk-1, rps-4, dlk-1, ifet-1, wip-1, icd-2, kat-1, cap-2, iff-2, puf-9, hsp-3, imb-3, cdc-48.1, ztf-7, eef-1G, syf-2, kars-1, lig-4, cbp-1, vig-1,
tsn-1, clic-1, set-21, nurf-1, nduf-2.2, prmt-5, rpl-35, prmt-1, emb-1, pdi-1, rbc-2, cox-5A, warf-1, serp-1.1, slc-30A5, atp-1, eif-3.B, sip-1, mif-3, pdi-2, rps-10, rab-7, lin-9, sco-1, ufd-3,
frm-10, unc-85, csb-1, egl-44, mdt-19, ife-2, sftd-3, copd-1, rpb-11, ctf-4, tmed-10, ile-2, cyc-2.1, dnj-28, rps-23, zipt-7.2, dnj-29, cpt-2, vpr-1, clsp-1, sec-12, dnj-9, rpl-11.2, fkb-1, ltah-1.2,
hcp-6, trap-2, dnj-7, cyn-5, ced-5, bbs-9, gmps-1, tmed-3, lin-36, pcn-1, jmjd-4, mrg-1, rpl-18A, eif-3.E, rpl-12, tfg-1, tasp-1, sar-1, tbc-3, sec-24.1, mev-1, ahsa-1, rps-3A, gbf-1, thoc-5,
uggt-1, clec-53, dnj-19, vgln-1, rpa-2, eel-1, sel-9, SRP54, cdk-2, ints-4, crt-1, lars-1, cgp-1, rer-1, let-607, mdt-6, rps-24, dpm-3, lin-53, sec-23, nra-2, egg-5, prp-19, ash-2, ekl-4,
suco-1, ugt-49, srh-16, vrp-1, hsr-9, rps-20, imp-2, nbet-1, drr-2, ubql-1, rpl-37A, copz-1, syx-5, tbc-1, nhr-47, mex-1, dad-1, cogc-2, ufbp-1, sre-23, dlc-1, pck-2, dct-16, copg-1, plrg-1,
tag-340, nhr-31, bckd-1B, rsd-3
